Septo-Optic Dysplasia
Homo sapiens, DisGeNET, all sources

UMLS: C0338503
Class: Disease or Syndrome

Score 0.3 or more (7):
HESX1, FGFR1, SOX3, PROKR2, SOX2, OTX2, ARNT2

Score 0.1 to 0.3 (12):
PROP1, GLI2, POU1F1, ROBO1, WNT3, LHX3, GPR161, CDON, WDR11, RALGAPB, LHX4, RSPO2

Score below 0.1, mostly text-mined (16):
FGF8 ANOS1 PROK2 CRX FLNA GH1 IGHD MT-CYB PAX3 POMC SLC20A1 TUBA1A VAX1 TAX1BP3 CHD7 GDF6
